'de novo' cotranslational protein folding
Caenorhabditis elegans, Gene Ontology annotations

The process of assisting in the correct noncovalent assembly of the ribosome-bound nascent chains of a multidomain protein whilst other parts of the protein are still being translated.

Identifier: GO:0051083
Synonyms: 'de novo' co-translational protein folding; multidomain protein assembly; nascent polypeptide association
Parent terms: is a 'de novo' protein folding
Aspect: biological process
Evidence codes: IBA biological aspect of ancestor; IEA electronic annotation

Genes annotated directly (3):
- clk-2 (Telomere length regulation protein clk-2): involved in, IBA
- dnj-11 (DnaJ homolog subfamily C member 2): involved in, IEA; IBA
- Y54E5A.5 (Polysaccharide biosynthesis domain-containing protein): involved in, IBA
